calcium ion export
Macaca mulatta, Gene Ontology annotations

The directed movement of calcium ion out of a cell or organelle.

Identifier: GO:1901660
Parent terms: is a calcium ion transport
Aspect: biological process
Evidence codes: IEA electronic annotation

Genes annotated directly (3):
- ATP2B4 (ATPase plasma membrane Ca2+ transporting 4): involved in, IEA
- MCOLN1 (mucolipin TRP cation channel 1): involved in, IEA
- RYR2 (ryanodine receptor 2): involved in, IEA
